Organism: Arabidopsis thaliana
Source: Gene Ontology annotations
Aspect: biological process
Evidence codes: IMP mutant phenotype

Genes annotated directly (1):
- PHR1: involved in, IMP PMID:34048950

GO term: response to arsenite ion
Any process that results in a change in state or activity of a cell or an organism (in terms of movement, secretion, enzyme production, gene expression, etc.) as a result of an arsenite ion stimulus.
Identifier: GO:1903842
Parent terms: is a response to arsenic-containing substance; is a response to oxygen-containing compound
